WAY-645811
Homo sapiens, Probes & Drugs

Targets (8):
- AMPC: biochemical pActivity 4.6
- MAPT (microtubule associated protein tau): biochemical pActivity 5.1
- MAPK1 (mitogen-activated protein kinase 1): biochemical pActivity 4.85
- ALDH1A1 (aldehyde dehydrogenase 1 family member A1): biochemical pActivity 4.9
- LMNA (lamin A/C): biochemical pActivity 4.65
- FFP: biochemical pActivity 4.7
- KMT2A (lysine methyltransferase 2A): biochemical pActivity 5.03
- MEN1 (menin 1): biochemical pActivity 5.03
